# PMC10015890-ADVS-10-2204177-s003.xlsx-NvsP Down-40 DEGs

Organism: Homo sapiens
Source: Enrichr library Rummagene signatures
Set type: gene sets mined from supplementary tables of open-access papers
Resource: https://rummagene.com/

Labelled down (36):
- BRIX1 (biogenesis of ribosomes BRX1)
- C1QBP (complement C1q binding protein)
- CCNB1 (cyclin B1)
- CDC20 (cell division cycle 20)
- CEP20 (centrosomal protein 20)
- CFL1 (cofilin 1)
- CHORDC1 (cysteine and histidine rich domain containing 1)
- CYB5B (cytochrome b5 type B)
- CYC1 (cytochrome c1)
- DDX39A (DExD-box helicase 39A)
- EXOSC10 (exosome component 10)
- FASTKD4 (FASTK mitochondrial RNA regulator 4)
- GART (phosphoribosylglycinamide formyltransferase, phosphoribosylglycinamide synthetase, phosphoribosylaminoimidazole synthetase)
- GRWD1 (glutamate rich WD repeat containing 1)
- HMGN2 (high mobility group nucleosomal binding domain 2)
- KIF22 (kinesin family member 22)
- KPNA2 (karyopherin subunit alpha 2)
- MRPL1 (mitochondrial ribosomal protein L1)
- MRPL12 (mitochondrial ribosomal protein L12)
- MRPL38 (mitochondrial ribosomal protein L38)
- NIPSNAP2 (nipsnap homolog 2)
- PMPCA (peptidase, mitochondrial processing subunit alpha)
- PPID (peptidylprolyl isomerase D)
- PRMT1 (protein arginine methyltransferase 1)
- PUF60 (poly(U) binding splicing factor 60)
- RCC1 (regulator of chromosome condensation 1)
- SAFB (scaffold attachment factor B)
- SDHD (succinate dehydrogenase complex subunit D)
- SNRNP40 (small nuclear ribonucleoprotein U5 subunit 40)
- SNRPA (small nuclear ribonucleoprotein polypeptide A)
- STIP1 (stress induced phosphoprotein 1)
- TOMM22 (translocase of outer mitochondrial membrane 22)
- TOMM40 (translocase of outer mitochondrial membrane 40)
- U2AF1 (U2 small nuclear RNA auxiliary factor 1)
- WDR18 (WD repeat domain 18)
- XAB2 (XPA binding protein 2)

Study: PMC10015890
